Organism: Homo sapiens
Source: Harmonizome dataset Reactome Pathways 2024
Set type: pathway
Association: protein-pathway associations from curated pathways
Measurement: association by literature curation

Genes (25):
CLTRN, CPE, ERO1B, EXOC1, EXOC2, EXOC3, EXOC4, EXOC5, EXOC6, EXOC7, EXOC8, INS, KIF5A, KIF5B, KIF5C, MYO5A, MYRIP, P4HB, PCSK1, PCSK2, RAB27A, SLC30A5, SLC30A8, STX1A, VAMP2

Gene list: Insulin processing
The formation of mature insulin by proteolysis of the precursor preproinsulin. The signal sequence is first cleaved from preproinsulin to form proinsulin; proinsulin is then cleaved to release the C peptide, leaving the A and B chains of mature insulin linked by disulfide bridges. (Gene Ontology, GO_0030070)
Link: https://reactome.org/PathwayBrowser/#/R-HSA-264876
